Organism: Homo sapiens
Source: Harmonizome dataset GO Biological Process Annotations 2025
Set type: biological process
Association: gene-biological process associations from curated gene annotations
Measurement: association by literature curation

Genes (39):
ADIPOQ, ASPH, ATP13A2, B3GAT3, BMP4, CDKN2A, CEP131, CEP290, ERGIC3, FRAT1, FRAT2, FYCO1, GCC2, GSK3B, ICE1, IFI27, KIF20B, NDEL1, OAZ1, OAZ2, PCM1, PCNT, PDCD10, PLK3, PRR5L,
PTPN1, PTPN14, RAB29, RIPOR1, SEPTIN8, SH3TC2, SIRT7, TENM1, TGFB1, TOX4, TPR, UHMK1, VAMP2, ZFAND1

Gene set: regulation of intracellular protein transport
Any process that modulates the frequency, rate or extent of the directed movement of proteins within cells. (Gene Ontology, GO_0033157)
Link: http://amigo.geneontology.org/amigo/term/GO:0033157
